DIDO1
Homo sapiens, Harmonizome dataset Pathway Commons Protein-Protein Interactions

death inducer-obliterator 1. Apoptosis, a major form of cell death, is an efficient mechanism for eliminating unwanted cells and is of central importance for development and homeostasis in metazoan animals. In mice, the death inducer-obliterator-1 gene is upregulated by apoptotic signals and encodes a cytoplasmic protein that translocates to the nucleus upon apoptotic signal activation. When overexpressed, the mouse protein induced apoptosis in cell lines growing in vitro. This gene is similar to the mouse gene and therefore is thought to be involved in apoptosis. Alternatively spliced transcripts have been found for this gene, encoding multiple isoforms. [provided by RefSeq, Jul 2008] (NCBI Entrez Gene Database, 11083)

Link: http://www.ncbi.nlm.nih.gov/gene/11083
Set type: interacting protein
Association: protein-protein associations from low-throughput or high-throughput protein-protein interaction data
Measurement: association by data aggregation

Genes (1131):
ABCF1, ABCF3, ABR, ACAP2, ACIN1, ACOT11, ACTB, ACTL6A, ACTN4, ACTR1A, ACTR2, ADAM10, ADNP, ADRM1, AFG2A, AFG2B, AGK, AHNAK, AIDA, AKAP8, AKT1S1, ALMS1, ANAPC1, ANAPC2, ANAPC7,
ANKRD11, ANLN, ANXA1, ANXA11, ANXA2, ANXA3, ANXA4, ANXA5, ANXA6, ANXA7, ANXA9, AP1B1, AP1G1, AP1M2, AP2A1, AP2B1, AP3B1, AP3D1, APBB1IP, API5, APP, AQR, ARAF, ARAP1, ARCN1,
ARF1, ARF4, ARF5, ARFGEF2, ARFIP1, ARGLU1, ARHGAP35, ARHGAP8, ARHGEF1, ARHGEF10L, ARHGEF2, ARID1A, ARL1, ARL2, ARL6IP1, ARL8A, ASAH1, ASPSCR1, ATG5, ATG7, ATM, ATP6V0C, ATP6V0D1, ATP6V1A, ATP6V1B2,
ATP6V1C1, ATP6V1C2, ATP6V1D, ATP6V1E1, ATP6V1G1, ATP6V1H, ATR, ATRX, AURKA, AURKB, BABAM1, BAZ1A, BAZ1B, BCAP29, BCAP31, BCAS2, BCCIP, BCL7C, BCLAF1, BET1, BID, BIN1, BLM, BLOC1S5, BLOC1S6,
BMI1, BRD2, BRD4, BRD7, BRD8, BRIX1, BTAF1, BUB1, BUB1B, BUB3, BZW1, BZW2, C1orf35, CAB39, CACYBP, CADPS2, CALR, CAND1, CANX, CAPG, CAPZA1, CARD10, CASK, CCDC50, CCNB1,
CCND1, CCNT1, CCT2, CCT3, CCT4, CCT5, CCT6A, CCT7, CCT8, CDC16, CDC20, CDC23, CDC27, CDC42, CDC42BPB, CDC5L, CDC73, CDIPT, CDK1, CDK12, CDK3, CDK4, CDK5, CDK9, CDKN2AIP,
CENPV, CFL1, CHD1L, CHD3, CHD4, CHD7, CHD8, CHEK1, CHERP, CHMP1A, CHMP1B, CHMP2A, CHMP5, CHP1, CISD2, CKAP5, CLASP1, CLASRP, CLINT1, CLP1, CLTA, CLTC, CNN2, CNOT1, CNOT10,
CNOT12, CNOT3, CNPY3, COG3, COG4, COMMD3, COPA, COPB1, COPB2, COPE, COPG1, COPG2, COPS3, COPS5, COPS6, COPZ1, CPNE1, CPNE3, CPSF1, CPSF2, CPSF3, CPSF4, CPSF6, CPSF7, CSE1L,
CSK, CSNK1A1, CSNK2A2, CSTF3, CTNNA1, CTNNB1, CTNND1, CTTN, CUL1, CWC15, DCTN1, DCTN2, DCTN3, DDB1, DDX1, DDX17, DDX19A, DDX19B, DDX21, DDX23, DDX39A, DDX39B, DDX3X, DDX41, DDX42,
DDX46, DDX47, DDX5, DDX50, DDX6, DEPDC7, DGKK, DGKQ, DHX15, DHX8, DHX9, DIAPH1, DIAPH3, DMAP1, DNAJA1, DNAJC13, DNM1L, DNM2, DNMBP, DOCK1, DOCK2, DOCK5, DOCK6, DOCK8, DPF2,
DRG1, DROSHA, DSP, DST, DTYMK, DUSP3, DVL3, DYNC1H1, DYNC1I2, DYNC1LI1, DYNC1LI2, EBNA1BP2, ECSIT, ECT2, EDC4, EED, EEF1A1, EEFSEC, EFTUD2, EHD1, EHD4, EHMT1, EIF2B1, EIF2B2, EIF2B3,
EIF2B4, EIF2B5, EIF2D, EIF2S1, EIF2S2, EIF2S3, EIF3B, EIF3E, EIF3G, EIF3H, EIF3I, EIF3L, EIF4A1, EIF4A2, EIF4A3, EIF4G2, EIF5B, ELAVL1, ELF2, ELMO3, ELP1, ENAH, EPB41L2, EPB41L3, EPHA2,
EPPK1, EPS8, EPS8L2, EPS8L3, ERAL1, ERCC1, ERCC6L, ERGIC1, ERGIC3, ERLIN1, ERLIN2, ETF1, ETV6, EWSR1, EXOC1, EXOC2, EXOC3, EXOC4, EXOC5, EXOC6, EXOC7, EXOC8, EXOSC10, EXOSC6, FAF1,
FANCD2, FANCI, FASN, FEN1, FERMT1, FGD4, FHOD1, FIP1L1, FLNB, FLOT1, FNBP1L, FRMPD3, FUBP1, FUS, FYTTD1, G3BP2, GAA, GAPDH, GATAD2A, GATAD2B, GBF1, GCN1, GDI2, GEMIN4, GEMIN6,
GIGYF2, GLYR1, GMPS, GNA11, GNA14, GNAI1, GNAI2, GNAI3, GNAS, GNB1, GNB3, GNL3, GOLGB1, GOLIM4, GOLPH3, GOPC, GOSR1, GOSR2, GPRC5A, GPS2, GRB2, GRIPAP1, GSDME, GSK3B, GSPT1,
GTF2I, GTF3C1, GTF3C2, GTF3C3, GTF3C4, GTF3C5, GTPBP1, GTPBP4, GULP1, HAUS7, HBS1L, HCFC1, HDAC1, HDAC2, HDLBP, HECW2, HELLS, HGS, HIC2, HIP1R, HIRA, HLA-C, HLTF, HNRNPA0, HNRNPA1,
HNRNPA2B1, HNRNPA3, HNRNPAB, HNRNPC, HNRNPCL1, HNRNPD, HNRNPF, HNRNPH1, HNRNPH2, HNRNPK, HNRNPM, HNRNPR, HNRNPU, HOOK1, HSP90AA1, HSP90AB1, HSP90B1, HSPA12A, HSPA1B, HSPA5, HSPA6, HSPA8, HSPB1, HSPD1, HTATSF1,
HTT, HUWE1, IK, ILF2, ILF3, ILK, ILKAP, INTS1, INTS12, INTS13, INTS3, INTS6, INTS8, IPCEF1, IPO5, IPO7, IPO9, IQGAP1, IQGAP2, IQGAP3, IST1, ITPK1, JAK1, KANSL1, KCNK4,
KDM1A, KHDRBS1, KIF11, KIF1A, KIF20B, KIF21A, KIF27, KIF2A, KIF2C, KIF4A, KIF5B, KIFBP, KIFC1, KLC1, KLC2, KLC4, KMT2D, KNL1, KPNA1, KPNA2, KPNB1, KRT7, KTI12, LAMP1, LAS1L,
LDLRAP1, LENG9, LGMN, LGR5, LIMS1, LIN7C, LMNA, LMO7, LRCH4, LRP10, LRRC1, LRRC40, LRRC47, LRWD1, LUC7L, LUC7L2, LUC7L3, MACF1, MACROH2A1, MACROH2A2, MAD1L1, MAD2L1, MAGED2, MAGEE2, MAGOH,
MAP2K2, MAP2K3, MAP2K4, MAP2K7, MAP7, MAPK1, MAPK14, MAPK3, MAPK7, MAPK8, MAPK8IP3, MAPKAPK3, MAPRE1, MARK2, MATR3, MBD3, MCM2, MDN1, MED12, MED12L, MED16, MED4, MELK, METTL13, MLH1,
MLKL, MORF4L1, MORF4L2, MOSPD2, MPP2, MRE11, MSH2, MSH6, MTA2, MTA3, MTOR, MTREX, MVP, MYBBP1A, MYH9, MYO15B, MYO7B, MYOF, NACC1, NAPG, NAT10, NBN, NCAPD2, NCAPG, NCAPH,
NCOR1, NCOR2, NDC80, NELFB, NELFCD, NF1, NFIC, NFKB2, NIBAN2, NIPBL, NOLC1, NONO, NOP2, NPM1, NR2C2, NR2F2, NR2F6, NRAS, NRBP1, NRF1, NRG1, NSF, NSMCE3, NSUN5, NUCLEOLIN,
NUDC, NUDT21, NUF2, NUP107, NUP153, NUP155, NUP37, NUP50, NUP93, OLA1, ORC2, ORC3, OSBP, OSBPL10, OXSR1, PABPC1, PABPC4, PABPN1, PAK1, PAK4, PARP1, PARP2, PARP4, PARVA, PARVB,
PAXIP1, PBRM1, PCBP1, PCBP2, PCDHA2, PCF11, PCNT, PDCD4, PDCD6, PDCD6IP, PDLIM7, PDS5A, PDS5B, PELO, PELP1, PFKM, PFKP, PGAM5, PHB1, PHB2, PHGDH, PICALM, PIK3C2B, PIK3R1, PIK3R4,
PIN1, PITPNA, PITPNB, PKN2, PKP3, PLA2G4A, PLA2G4B, PLEC, PLEK2, PLEKHA2, PLEKHA5, PLEKHA7, PLEKHF2, PLEKHG3, PLEKHH1, PLIN3, PLK1, PLRG1, PLS1, PNN, POGZ, POLD1, POLE, POLR1C, POLR2A,
POLR2E, POLR3D, POLR3E, PPFIA1, PPM1A, PPM1D, PPP1CA, PPP1CB, PPP1R7, PPP1R9B, PPP2CA, PPP2R1A, PPP2R1B, PPP4R3A, PPP5C, PRAF2, PRCC, PRKAB1, PRKAG1, PRKAR2A, PRKCD, PRKDC, PRP4K, PRPF19, PRPF3,
PRPF40A, PRPF6, PRPF8, PSEN1, PSMC1, PSMC2, PSMC3, PSMC4, PSMC5, PSMC6, PSMD1, PSMD11, PSMD12, PSMD13, PSMD2, PSMD3, PSTPIP2, PTBP1, PTBP2, PTBP3, PTK2, PTP4A1, PTPN1, PUF60, PUM1,
PUM2, PURA, PWP1, RAB10, RAB11B, RAB13, RAB14, RAB17, RAB18, RAB19, RAB1A, RAB21, RAB23, RAB2A, RAB33B, RAB35, RAB3GAP1, RAB43, RAB5A, RAB5B, RAB5C, RAB6A, RAB7A, RAB8A, RAB9A,
RABAC1, RABEP1, RABL3, RABL6, RAC1, RACGAP1, RACK1, RAD18, RAD21, RAD50, RAE1, RALA, RALB, RALY, RAN, RANBP1, RANBP17, RANBP2, RANGAP1, RAP1A, RAP1GDS1, RAP2B, RAPGEF4, RASL11A, RAVER1,
RBBP4, RBBP5, RBBP6, RBBP7, RBM10, RBM14, RBM15, RBM17, RBM39, RBM4, RBM45, RBM7, RBM8A, RBMX, RBX1, RCOR1, RFC2, RFC3, RFC4, RFC5, RFX1, RFX5, RHEB, RHOA, RHOT1,
RHOT2, RIF1, RIMS1, RING1, RINT1, RIOK1, RMND1, RNF130, RNF17, RNF2, RNF32-DT, ROCK2, RPA1, RPA2, RPA3, RPL12, RPL13, RPL18A, RPL19, RPL22, RPL23A, RPL24, RPL3, RPL31, RPL36,
RPL4, RPL7A, RPL8, RPLP0, RPS13, RPS14, RPS18, RPS19, RPS25, RPS3, RPS6KA4, RPS6KA5, RPS6KB2, RRAS2, RRS1, RSF1, RSU1, RTCB, RTN3, RUVBL1, RUVBL2, RXRB, SACM1L, SAR1A, SART1,
SCAF8, SCAMP1, SCAMP2, SCAMP3, SCARB2, SCFD1, SCFD2, SCP2, SCRIB, SCYL2, SDF4, SEC22B, SEC23A, SEC23B, SEC24C, SEC31A, SEC31B, SEC61A1, SEC61B, SEH1L, SEL1L, SENP3, SEPTIN10, SEPTIN11, SEPTIN14,
SEPTIN2, SEPTIN7, SEPTIN8, SEPTIN9, SETX, SF3A1, SF3A2, SF3A3, SF3B1, SF3B2, SF3B3, SF3B4, SFI1, SFPQ, SFT2D3, SGK3, SHB, SHC1, SHOC2, SHROOM3, SIGMAR1, SIN3A, SIRT7, SKP1, SLC25A33,
SLC30A9, SMAD2, SMAD4, SMARCA2, SMARCA5, SMARCAD1, SMARCB1, SMARCC1, SMARCC2, SMARCD1, SMARCE1, SMC1A, SMC2, SMC3, SMC4, SMCHD1, SMN2, SNAP23, SNAPC4, SND1, SNF8, SNPH, SNRNP200, SNRNP40, SNRNP70,
SNRPA, SNRPA1, SNRPB, SNRPB2, SNRPC, SNRPD1, SNRPD3, SNRPE, SNUPN, SNW1, SNX1, SNX12, SNX13, SNX14, SNX2, SNX3, SNX4, SNX5, SON, SPECC1L, SPEN, SPTAN1, SPTBN1, SQSTM1, SREK1,
SRP19, SRP54, SRP68, SRP72, SRPK2, SRRM1, SRRM2, SRSF1, SRSF11, SRSF2, SRSF3, SRSF4, SRSF5, SRSF6, SRSF7, SRSF8, SSUH2, STAB1, STAG1, STAG2, STAM, STAMBPL1, STARD10, STARD5, STAT1,
STAT3, STEAP3, STK24, STOML2, STX12, STX16, STX17, STX18, STX3, STX4, STX5, STXBP2, STXBP3, SUGT1, SUMO1, SUMO2, SUPT16H, SUPV3L1, SWAP70, SYK, SYMPK, SYNCRIP, SYNE2, SYNJ2BP, TAF12,
TAF15, TAF5L, TAF9, TAGLN2, TANC2, TAOK1, TAP1, TAP2, TARDBP, TBC1D4, TBL1XR1, TCP1, TEC, TFRC, THAP1, THOC1, THOC2, THRAP3, TIAL1, TJP1, TJP2, TLN1, TLN2, TM9SF1, TMED10,
TMOD3, TMPO, TNFAIP2, TNFAIP8, TNKS2, TNPO1, TOM1, TOX4, TP53BP2, TPR, TPX2, TRAP1, TRAPPC3, TRAPPC4, TRIM21, TRIM24, TRIM28, TRIP12, TRIP13, TRMT1L, TRRAP, TRUB1, TSG101, TTK, TUBA1C,
TUBA3E, TUBA4A, TUBB, TUBB1, TUBB3, TUBB4B, TUBG1, TUBGCP2, TUBGCP3, TUBGCP4, TUFM, TWF1, TXLNA, TXLNG, U2AF1, U2AF2, U2SURP, UBA5, UBC, UBE2M, UBE2N, UBE2Q1, UBE2S, UBL4A, UBN1,
UCHL3, UCHL5, UHRF1, ULK3, UMPS, UNC45A, UNC93B1, UPF1, UPF2, URGCP, USE1, USH1C, USO1, USP10, USP24, USP39, USP48, USP8, USP9X, VAC14, VAMP3, VAMP7, VAMP8, VAPA, VAPB,
VASP, VAV2, VIM, VIPAS39, VPS16, VPS18, VPS25, VPS26A, VPS28, VPS29, VPS33A, VPS33B, VPS35, VPS36, VPS37B, VPS4A, VPS4B, VPS51, VRK1, VTA1, VTI1A, WAPL, WASF2, WASHC2A, WASL,
WDR18, WDR33, WDR5, WIZ, WRNIP1, WWOX, WWP1, WWP2, XPO4, XPO5, XPO6, XPO7, XPOT, XRCC6, XRN2, YBX3, YEATS4, YLPM1, YTHDC1, YTHDC2, YWHAE, YY1, ZBTB7C, ZC3HC1, ZFPL1,
ZFYVE1, ZNF326, ZNF638, ZW10, ZWILCH, ZWINT
